# cerebellum

Organism: Mus musculus (genes given as human orthologs)
Source: Harmonizome dataset BioGPS Mouse Cell Type and Tissue Gene Expression Profiles
Set type: cell type or tissue
Association: gene-cell type or tissue associations by differential expression of gene across cell types and tissues
Measurement: gene expression by microarray

A large dorsally projecting part of the brain concerned especially with the coordination of muscles and the maintenance of bodily equilibrium, situated between the brain stem and the back of the cerebrum , and formed in humans of two lateral lobes and a median lobe. (BRENDA Tissue and Enzyme Source Ontology, BTO_0000232)

High expression (854):
FAT2, CACNB4, HS3ST1, CHN2, ZIC1, UBE2Z, CA8, CBLN1, CBLN3, GPR22, GABRA6, GAS7, KCNG4, FRRS1L, OLFM3, LOC100507656, GRIA4, GABRD, LHX5, SCN1B, PARD6A, SHF, ATP2B3, TENM1, RNMT,
KCNC3, KCNT1, SPHKAP, ARHGEF33, GPATCH8, CHST10, ZNF579, TRIM62, PLCH2, TECPR1, OTUD7A, TAOK2, WRAP73, METRN, TMEM145, FNDC10, PLXDC1, CRBN, TAGLN3, KIRREL3, ZFPM2, PRMT6, DNER, ADORA1, WNT7A,
GARNL3, CACNA1A, RNF112, CACNA1G, WSCD2, HES3, KCNJ9, CALB1, TMEM266, AIFM3, SCAPER, ALS2, IL22, PRAG1, SKOR1, NEGR1, CRTAM, ADAM12, REEP2, SLC1A6, GRID2, PDE4D, LHX1, TRMT9B, PPP1R17,
KCNJ12, FGF11, XKR6, GPR37L1, ST8SIA5, CNR1, SPRY3, MEGF11, ADAM22, YIPF3, NEUROD2, NEUROD1, ZIC2, PSD2, NSG1, GRM4, CNNM1, ST18, EN2, KCND2, TMEM178A, TRIM3, ERC1, GRIN2C, CNTN6,
AMER3, ITPR1, MTCL1, CDH22, DPH3, UNC80, MMP24, TIMP4, RGS8, LUZP2, MPP3, HOMER3, PPFIA4, PTCHD4, RIMS2, GRM1, STRIP2, CNTNAP1, AMER2, INPP5A, ASPH, NPTX1, SPATA2, DAB2IP, PAGR1,
CAPN15, NREP, DUSP5, COL9A3, CADPS2, MAPT, PRCC, PLEKHA8, ANK1, TMEM132A, SCN8A, GGPS1, PIK3R3, STMN2, SBK1, ADAM11, DIPK1C, SEC62, PHYHIP, SNRK, CDADC1, NTM, PATJ, HPCAL1, FBXW11,
CDK16, VPS26B, PITPNM1, TRIL, EXTL2, COPG2, EEF1A2, CXXC5, GALNT13, KNDC1, SPECC1, SKI, ITM2B, DTNA, SLC6A1, CERK, SH3GL2, BTBD3, SPRED2, ACKR1, KIF9, SLC1A3, GABRB2, CLIP3, GRIK2,
GABRA1, GOPC, ZBTB18, ZFYVE9, SNHG14, APBA2, PRKCZ, THEM4, DIPK2A, CACNG2, UBR5, LHFPL6, SAMD14, CDK19, RELN, TMEM59L, MCCC1, LYSMD1, ATP1B2, TARDBP, RIMS1, PCP4, CEP76, TBC1D25, PTCHD1,
NRXN2, LCAT, FNDC5, ZFYVE28, JPH4, CSDC2, PPP1R16B, SPTBN4, DIRAS2, RPS6KA5, KCNE5, PLEKHD1, FAM78B, PLK5, GAD1, ATP2B2, TRHDE, TMEM63C, RIPPLY2, ST3GAL2, ARHGAP5, STIMATE, NOL7, NKAIN1, GPRC5C,
KCNK12, MEGF10, CRHR1, ENHO, BCAR1, AQP6, TRPC3, TPRN, SYT2, TRMT10B, CNKSR2, SYT9, INPP5J, CACNG5, CDH15, AOC1, SELENOM, LIN7A, FEZ1, DGKG, UNCX, LYPD4, H2BC27P, SETBP1, CDH7,
FNDC4, CCDC28B, RNF152, CNOT11, ALKBH6, SCG3, RHBDL1, RAB11B, KRR1, TRPM3, NEURL1, ZNF521, EPHA8, PORCN, INTS9, DENND11, NOS1, CNKSR3, BICRA, SYT4, ELMO2, NUAK1, DUT, SCN2B, DGKZ,
CADM3, CDC42EP4, PPP2CA, PVALB, ZNF219, RFX4, SEMA7A, APPL2, SEMA6D, DIPK1B, OGFRL1, SCRT1, ARMH4, SLC35F3, CACNA1B, GPRC5B, ABHD16A, GFOD1, ZHX2, SPSB3, FLYWCH1, DIXDC1, FEM1C, MIB2, NMNAT2,
TRIO, DEAF1, TIA1, PTPRR, GNG13, SORL1, PTPRZ1, ACSBG1, PNISR, NRXN3, SLC22A4, SHD, ID2, LRRC4B, DOCK4, CNTN2, ZFP30, TUBB4A, CIPC, ETV1, TMEM62, MYBPC3, RNF182, SGPP2, BHLHE22,
PRRT1, SERGEF, MAB21L1, C3orf18, SLC6A5, SLC25A29, ZNF385B, CALB2, IGSF21, CORO2B, OSBP2, KIAA0513, NDP, MLC1, CHGB, CALN1, RGL3, SPTB, PRKCG, TMEM25, FAM181B, CA7, KCTD8, SPAG1, SLC12A5,
PEX10, PPP2R5E, KCNMB4, RNF41, HDAC2, WDR37, GYPA, SEL1L3, PRPF31, SPTAN1, OPHN1, PAK5, METTL17, SEZ6L, WHRN, HCN1, DENND5A, TUBA4B, AMPH, ANKRD40, LURAP1, LMTK1, YPEL3, TPCN1, TMC7,
BEND6, LYSMD2, USP3, NCKIPSD, MXI1, GTF2IRD2, KCNIP4, CLCN4, PPP2R5B, TBC1D9, WIPF2, PCDHGB1, C12orf43, SFSWAP, AGPAT5, SLC29A4, STRN3, LGI4, SETD7, ATP5F1B, ATN1, THSD7B, COA7, CCNI, NETO2,
TBKBP1, RIC8A, LRRN2, PPM1B, PIP5K1C, MUL1, TMEM181, ABLIM3, RFNG, PPP4R4, FOXP4, GNB5, CDC42BPA, KCTD2, KLHL17, FAAP20, BARHL1, NPVF, INPP4A, EFR3A, DNM1, NDUFC1, TTR, TCF4, EIF1,
CELSR3, EPHB2, PAQR8, GMEB2, KRT222, MAPK12, MFHAS1, CIAO1, RBBP6, SMG1, PLA2G7, TMEM41B, HYI, ATL2, NFIX, AGTPBP1, CEP126, ASIC1, TRAPPC9, ELAVL3, MAPRE2, TRIM39, ANO8, RNASEK, FUT9,
WBP2, CKB, GRIN1, APBA1, PHF21B, YWHAH, NQO2, CMTM5, SOWAHB, TET1, ZNF385A, CEMIP, TLX3, CHRD, CLSTN3, TSR2, MAN1C1, STXBP5L, ADCY8, AFAP1L2, MRGPRF, ASF1A, IL20RB, PRMT8, KLHL4,
IPCEF1, CNTNAP4, PDE9A, ADAMTS4, KL, BMAL1, ABCG4, RHO, DOC2B, HEPACAM, KCNC1, IL17D, RTN4RL1, LYPD6, CACNA2D2, RTN4R, PACSIN1, LRRC3B, CLMN, CCDC120, ADAMTS7, RNF123, ARFGEF3, NFIC, ME3,
TLCD3B, CCNH, UBL3, RBSN, PAX6, CCDC92, CDC50A, MAPDA, PCBP4, GDAP1L1, ARHGAP21, KCNA1, PGBD5, GPM6A, ATP2A2, ABCA2, SUDS3, CTSF, EMC10, GABARAPL2, NLGN2, FAM168A, KITLG, SLC39A3, BEAN1,
PTGDS, DSTYK, HDHD2, RAC1, TMEM201, INPP5F, SOCS5, ACSL6, AGAP1, GOLGA7, IFFO1, KCNIP1, ITFG2, SNX19, CHMP4B, SCN1A, GJC2, C5orf24, LENG9, S100B, TMCC1, CAMK2N2, DACT1, ASTN2, C11orf68,
DPF3, PCIF1, OSGIN2, ADAMTS14, ADGRB3, TPRKB, TUBA8, ALKBH7, NHLRC1, MAP4, AHCYL1, CRMP1, AQP4, PURA, RHEB, RNF187, DOCK9, EML5, KCNK1, CDC37L1, PAQR6, RNF19B, SP4, ZNF354C, PAQR4,
KRT25, OR6C2, SLC20A2, MTSS1, GCM1, TSPAN9, EDNRB, KLC2, SPTBN2, KBTBD11, EIF4H, SIRAL1, CLDN5, DYNC1I1, ZDHHC17, PCDH9, CHRM4, ZMYND11, UNC13C, APBB3, NAA60, TSPAN5, SCN2A, WNT3, NXPH4,
CABP7, ZNF653, FBXO27, BRSK2, SLC35G2, PITPNM3, KLK6, HMGCLL1, VTN, GJE1, DBNDD2, PLPP7, SLC32A1, BCL7C, HR, KCNK3, SCRG1, LPCAT4, PODXL2, IL16, PRSS46P, RAB3IP, ARMC8, CLASP2, KCNAB1,
PKD1, TMEM278, MLST8, PIP5K1A, MS4A3, BTBD6, TIAM1, BCAS1, ATP1A3, GPR162, PHACTR3, UBL7, ATP5PD, LRP8, POLB, CEND1, ZBTB46, KPTN, RAB6A, MARK3, MTRR, GRAMD1B, PNKD, ERGIC2, STMN3,
RAD23A, LRRTM3, SEMA4G, SNCB, TRIM32, PHLPP1, LMBRD1, SRGAP3, ALMS1, PLEKHH3, BCL2L2, ETNPPL, TSSC4, RFPL4A, SLC4A4, VPS37D, FNBP1, ST3GAL3, NRXN1, DCTN1, PACS2, JAKMIP2, NAP1L5, CABP1, MORF4L1,
SH3GLB2, HIF1A, ENPP2, CAMTA2, KLF9, RNF6, MECP2, MRPS12, NAPA, SOCS7, KANK2, PPP3CB, CYRIB, FBXL15, TBC1D12, ANKRD29, SYCP1, PRUNE2, DDX5, ITSN1, TTBK1, GPRIN1, DAB1, KLHDC10, GLRB,
EIF4G3, GRK2, BSG, HIGD2A, VASH1, COX6A1, CAMK2B, KCNQ2, KCNA2, BANP, GPR75, BMP1, RNF208, ABHD8, UBASH3B, SRGAP2, HDAC8, COX8A, SLCO1C1, SLC25A22, SEZ6L2, TRAPPC3, RELL2, PPARGC1B, TMEM161B,
TMCC2, MCOLN1, PDE1C, RFTN2, FNDC7, IGIP, LYNX1, ZCCHC18, COX7C, BABAM1, SLITRK4, NKX2-2, ABHD17A, PI4K2A, ELMOD1, APBB1, GSPT1, CLTB, APH1B, LSAMP, RADIL, SKP2, GPRIN3, SCRN1, DTX3,
NUDT3, LYSMD4, PURB, SGIP1, KCTD12, ZNF322, RPS15A, LIMCH1, FABP7, VAMP1, NEFH, RUFY3, SGSM1, CPLX2, KIF5C, ANKRD34B, GPR62, GRIA1, C1QTNF4, MAZ, LGI3, GTSF1, GEMIN8, SPATA7, C1orf21,
ERCC2, KIAA0232, ANKS1B, GABBR2, DUSP8, PKP4, RIC3, RTN1, RMDN3, RBFOX1, UGT8, PDXP, VPS51, LEO1, PRPF38B, CHRNB2, GPSM1, ESRRG, YIPF7, PLCB4, UBALD1, SLC41A3, BOC, CNP, PFKP,
DCLK2, PRAF2, ADAM23, MAN2A2, AAK1, ABHD3, LXN, PRPF39, GIT2, RAB33A, CCDC106, PTPRD, NDUFS7, TECR, ASRGL1, ARSG, TSPYL4, KLF7, DESI1, C1QTNF5, PPP1R21, RIDA, TNIK, RING1, ARL2BP,
UBB, EPOR, SCX, NHLH2, GAREM2, CAMTA1, CPS1, GPC6, GPM6B, TYRO3, GPR85, FBXL17, TSPAN17, EPM2AIP1, XPO6, MUS81, TIAL1, TMEM132C, SLC17A7, BTBD2, NAB2, STXBP1, COX14, RIMOC1, CCNDBP1,
TLE2, PDK2, MAGI2, IDH3B

Low expression (725):
NANS, ATRIP, HSH2D, ZSCAN12, ARHGEF40, LRRCC1, SH3BP2, SLC1A2, TIAM2, TIGAR, MS4A10, EPCIP, BRMS1, SLC25A45, TRAF5, FGGY, SHMT1, FBXO43, ASAP3, SPACA3, CHRNE, GPSM3, NUP98, ATP23, LOC101928991,
ZXDA, F10, VRTN, MCOLN2, CCDC158, AIG1, FBLN5, LRFN2, TNFAIP3, TMPRSS12, CXCR3, DENR, ARHGAP10, ZNF296, GDF5, ACTR5, ALKBH2, OSGIN1, SGO2, TXNIP, FANCG, GDF15, NNMT, NR3C2, MEI1,
ASIC4, RELB, MOCS3, NINJ1, ANKRD33, CCDC191, LSMEM1, TSSK1B, ARHGAP19, GALP, ACKR5, IL17C, HNF1A, CLDN18, LONRF1, CCDC177, THSD1, PAX7, BRPF3, EXTL3, PRRX2, MTNAP1, WNT11, F9, CCDC102A,
MYLK2, GABBR1, DRD5, BHMT2, CLDN4, DHX35, RASL10A, WNT10A, KCNF1, YTHDF2, DET1, NVL, ASCC3, MCEMP1, NPPB, PAX8, CHTF18, ARVCF, CLCNKB, H1-9P, HYCC1, KRTAP13-1, USB1, TRIP10, METTL27,
ANKZF1, SPMIP10, SLC46A2, ST6GALNAC3, ANO10, HAUS8, FADD, OLFML2B, C9orf50, PTP4A2, SLC17A9, EVC2, TGM5, CLHC1, SH3GLB1, UAP1L1, KLHDC1, OR2AK2, ANKRD1, RPN1, ATP8A2, MAD2L1, GNL2, RETNLB, ATPAF2,
DLK2, PRPH, TRIM38, METTL1, RHBDF2, DHX37, AQP8, HAO1, ZFAND3, SLC36A4, OR5AR1, OR4N5, CCNQ, ARPC1B, PDK1, ITPKB, RTTN, PNMA1, PRDM6, CDCA5, CPXM2, GABRE, CAPSL, ARMCX6, TRIM5,
APOOL, JAKMIP3, ECEL1, ABCC6, HOXC5, CREB5, BDKRB2, CCDC83, KLF5, MASP1, GPR84, NRP2, GNA14, BUD13, NCAPH, STAT6, TRIM27, ZNF112, PROK2, DTX4, CTTNBP2NL, ACSBG2, NBEAL2, C1QTNF7, PAPOLB,
LINS1, VEGFD, SH3BP1, OGG1, NHLRC2, STK33, PEX11G, FBXL7, FIGLA, CHRNA7, TNK1, GIMAP8, MC5R, ZNF593, GALNT4, TMEM255B, HLX, APOBR, CCDC88C, TMCO5A, LOXL2, MAN2A1, POLA2, ARHGAP22, QARS,
DNAJC19, TNFRSF25, FAM50B, TRPC7, SSC4D, DERA, HYOU1, PJVK, A1BG, WDR36, CSTF3, MRGPRX1, SDS, TRIM56, FCAMR, CHST15, RUSF1, ADAM18, MYOD1, RRAD, DNA2, NKAPD1, ANXA9, TRPA1, IL13RA1,
POLE, LRRC7, SMTNL1, RPS20, EPHA2, OR9G4, AKNAD1, COMT, ANTXRL, SLC14A2, LMO7, POP1, OTUB2, NSUN6, CILP, SLAMF8, CDH12, STN1, EYA4, LYZL6, FCGBP, AKAP13, TMEM39B, LAIR1, MAPRE1,
CACNA1F, C1QL1, OBI1, PKDCC, GPRC5D, IL22RA1, GYS1, TM4SF5, FKBP5, ASIP, SEC24D, PLA2G4E, MYCBPAP, PRDM10, NODAL, ERLIN1, GPSM2, NPW, CACNA2D4, MUSTN1, ERICH2, RAD18, MTCP1, KCNV2, RIMBP2,
NUAK2, PRSS42P, QTRT2, CITED1, MAP4K1, GUCA2A, ALDH16A1, CYP21A2, KNSTRN, TRAIP, DNAAF10, FUT1, LY9, IGF2BP2, TAGLN2, PTBP1, HUS1B, MAP3K7, TCAP, SFTPD, PPARG, C1QL2, ITSN2, THBS3, SYPL2,
UCN3, RAB3IL1, SPRR2F, CARTPT, VWDE, TLE6, MAFB, REM1, C2orf81, PFKFB4, IMP4, RPL41, CD164L2, SELL, AOAH, SYNGR2, DSCR8, FGF3, FHL2, PIGN, ITPRIPL1, ADHFE1, KCND3, RBIS, GPN2,
ITGA11, MAD2L2, EGFL6, CCDC40, FCGR1A, PDCD1, UOX, YPEL1, GABRA3, DAZL, TTC34, KRTDAP, MTG1, SLC16A3, NIN, LMNA, TRMT44, EFNB1, CXCL1, KRT15, PKD1L3, DISP1, GNB1, GDF6, TEKT2,
SPRING1, CRIP3, BTBD16, ZDBF2, CHRM3, FAT3, ASPRV1, SLC28A1, ARR3, GLB1, FEV, TAT, SLC30A3, B4GALNT3, P4HA3, HTATIP2, TXLNG, ING5, DPEP1, LYPD8, ASCC1, DUOX2, MSLN, RIN1, CD300LG,
ANKFY1, VPS8, ERAS, NAALAD2, PROX2, GASK1B, EXOSC2, RIN3, VAV2, BTF3, DNAJC22, RPAP2, IL2, GRIN2B, OR3A2, FOXA3, SAP30BP, COBLL1, SMARCC1, TBC1D22B, NAT1, C1R, LAYN, CD6, MUC3A,
COPZ1, SLC36A2, TXK, SLC25A10, KLK9, USP44, PSCA, CREB3L4, RCVRN, RCC1L, SPIN2A, MRPL19, PDIA2, NUBP1, SPACA9, EFCAB6, HBZ, KDM4D, CFAP91, OR2T1, PNOC, VWA5A, PNO1, NOS2, LACC1,
ATP6V1E1, PCDH11X, NPFF, MRE11, PABPC4L, TTC29, CAPN11, TGFBR1, FAM89A, PTBP3, BIRC3, PLP2, PLPP2, PIGT, ZCCHC9, FOXF1, MACF1, WFDC5, PIEZO2, CDC45, MVP, ADCK2, TEX22, TICAM2, ARL10,
OFD1, NEK6, COA5, RAVER2, RYR2, PPY, OR2M5, NELFE, SLC26A2, GPR157, FAM219A, PHKG2, RIOK1, C11orf16, ATL1, MPZ, FBXO40, RSPH14, EFNA5, HOXD10, FOXB1, CLPS, ELMOD2, SHQ1, OSTC,
TPBG, ADM, PRPF40A, MRS2, RAP1B, C8orf58, NEMP2, SLC45A2, FCHSD1, CCNF, SELENOV, SLC34A1, SPMAP2L, C8A, TMPRSS7, SLC7A11, NKX1-2, ZMYND15, ESYT3, APTX, POU5F2, GPR161, VNN1, FNDC1, AP3M1,
DZIP1L, GSC2, YIPF6, MTAP, PARP8, PARD6B, ABCB11, MRPL17, C11orf65, TIMM10B, PI16, OR10J1, SPATA20, OSGEPL1, ELK3, CLDN22, TSPAN32, SLC5A3, IKBKE, SMARCC2, ANXA7, PPCDC, LSP1, BGLAP, LIMD1,
IL12RB1, SNTB1, RIOX2, OR9K2, FOXI1, ETF1, ZNF184, FAM229B, PSTPIP1, EHD4, GPA33, SCGB1C1, PLA2G2F, PGLYRP2, HMX2, IL7R, MIDN, CIITA, RPL10, ZFAT, TJP3, ADAMTS5, SPATA21, FERD3L, SPINK2,
AHNAK, IGSF9B, DNAJB3P, TRIM25, RCN1, SPATC1, TNFRSF18, FCER1G, RXYLT1, ABL1, KDELR1, TMEM50A, LEPROT, PSMD10, PROS1, HMGCR, ZC3H12C, NFAM1, APEX1, SHB, TLR5, PIP4K2B, ELL2, SERPINA5, WDR91,
TMCO1, NAGPA, POU2AF2, CCDC157, TFAP2E, EDA2R, SVBP, SBSPON, PREB, ZNF507, USP34, POMT1, IFT52, LOC152586, DUOX1, GPR150, C1orf56, PGM1, UTS2B, MYL12B, COL22A1, NRN1L, ZBTB44, LECT2, NIM1K,
ACTL7A, MAK, ZNF691, LIPG, BARX2, WNK4, ARHGAP18, ZNF516, RIIAD1, NUDT16, MS4A6A, WDFY2, CTPS2, SLC22A25, EIF3E, XDH, NMU, SNAP23, IRAK2, LCN9, DNM2, CDNF, HAND1, OTUD4, SLC25A15,
NRP1, TEX46, GNB3, TNFSF15, ZBTB10, ZYG11A, BIN3, SPATA3, FAM241B, FMO2, TRPS1, OR52B2, LIMS1, CACFD1, CARS2, EPM2A, SCGB3A1, G2E3, SFRP2, MSGN1, RPL26, GPAT2, TMEM67, FBLN2, LRRC46,
KRT32, PDGFRL, FABP2, TDRD6, ADGRD1, STAB2, WTAP, STON2, TWIST1, UCP2, DYRK2, RPL37, IFITM5, NFE2, METTL18, CCL17, NR4A3, PRKD1, LORICRIN, URAD, PGPEP1L, RPL6, VAX2, IFT57, ABHD12B,
CBLC, KNTC1, ADAM28, OTOP1, MAGEL2, ZNF202, TMEM88, EBI3, EIF4A1, CCL24, FBRS, GPR179, EPX, RPL4, NKPD1, RPL36A, GUCY1A1, ZFYVE19, NADK, XRCC5, RPS4X, SGO1, RTP2, CFC1, GGTA1P,
IFT56, TAF1, ARMH3, ANKLE1, RPL30, PKP1, EHF, KLKB1, FAM114A1, NPHP4, TMPRSS3, SLC17A5, UPB1, PLIN3, HYPK, A3GALT2, SCRN2, SEMA3B, RHBG, REL, SSTR1, UPK3A, CCDC78, CLEC5A, IL17F
